Gene list: RNA Polymerase III Transcription Initiation R-HSA-76046
Species: Homo sapiens
Database: Enrichr library Reactome 2022
Set type: genes taking part in a curated pathway
Resource: https://reactome.org/download-data

Genes (35):
POLR3C, SNAPC2, SNAPC5, GTF3A, POLR2L, POLR2F, POLR2K, POLR3F, POLR3GL, POLR3B, GTF3C1, GTF3C2, POLR3E, TBP, BRF2, POU2F1, GTF3C4, CRCP, ZNF143, POLR3G, POLR2E, GTF3C6, POLR3H, SNAPC3, SNAPC4,
POLR3A, BDP1, SNAPC1, POLR3K, GTF3C5, GTF3C3, POLR2H, POLR3D, POLR1D, BRF1
